DGIdb Drug Targets 2026
Organism: Homo sapiens
Source: Harmonizome
Sets of proteins targeted by drugs by data aggregation

TBXAS1 (ONO-1301)
MGMT (TRIAZENE COMPOUND)
DPYD, TYMS (ENILURACIL)
TNF (AME-527)
JAK1, TYK2, JAK3, JAK2 (JAK3 INHIBITOR 34)
EGFR (ANTI-EGFRVIII ANTIBODY DRUG CONJUGATE AMG 595)
CTSL (MPRO INHIBITOR 13B)
HMGCR (FLUVASTATIN SODIUM)
HSD17B10 (BUTYL 2-AMINOBENZOATE)
ITGA2B, FGA, PLAT, PLG (ALTEPLASE)
VEGFC (VGX-100)
IL3RA (ANTI-CD123/CD3 BISPECIFIC ANTIBODY JNJ-63709178)
PCNA (VIT-100)
F2RL1 (ISOX-CHA-CHG-ARK(SULFO-CY5)-NH2)
IL18 (GSK-1070806)
HSPA4 (PORFIMER SODIUM)
DNMT1 (DECITABINE AND CEDAZURIDINE)
EP300, CREBBP (CBPD-409)
CFTR (TEZACAFTOR)
GRIN2D, GRIN2C, GRIN2A, GRIN2B (PHENCYCLIDINE; A member of the class of piperidines that is piperidine in which the nitrogen is substituted with a 1-phenylcyclohexyl group. Formerly used as an anaesthetic agent, it exhibits both hallucinogenic and neurotoxic effects. (Chemical Entities of Biological Interest Ontology, CHEBI_8058))
SLCO1B1 (LOVASTATIN ACID)
CRHR2, CRHR1 ([125I]SAUVAGINE (FROG))
CEL (BUCELIPASE ALFA)
TNFRSF14, LTBR (LIGHT; The photoperiod and type (e.g., natural, restricted wavelength) of light exposure. (Experimental Factor Ontology, EFO_0000568))
KDR (ALACIZUMAB PEGOL)
CHRNA7 (ABT-126)
FPR1 (MITOCHONDRIAL PEPTIDE FMFADRW)
TUB (E-7974)
MUC1 (YTTRIUM (90Y) CLIVATUZUMAB TETRAXETAN)
KAT2B, EP300 (H3-COA-20)
